Organism: Xenopus tropicalis
Source: Gene Ontology annotations
Aspect: molecular function
Evidence codes: IBA biological aspect of ancestor; IEA electronic annotation; ISS sequence or structural similarity

Genes annotated directly (2):
- setd3 (SET domain containing 3, actin N3(tau)-histidine methyltransferase): enables, IEA; ISS; IBA
- mettl18 (methyltransferase 18, RPL3 N3(tau)-histidine): enables, IEA; IBA

GO term: protein-L-histidine N-tele-methyltransferase activity
Catalysis of the reaction: L-histidyl-[protein] + S-adenosyl-L-methionine = N(tele)-methyl-L-histidyl-[protein] + S-adenosyl-L-homocysteine.
Identifier: GO:0018064
Synonyms: peptidyl-histidine N-methyltransferase activity
Parent terms: is a N-methyltransferase activity; is a protein methyltransferase activity; is a S-adenosylmethionine-dependent methyltransferase activity
